Regulon: HB24 binding targets (part 1 of 2)
Species: Arabidopsis thaliana
Database: Plant Cistrome DAP-seq (O'Malley et al. 2016)
Family: ZFHD
Product: homeobox protein 24
GEO sample: GSM1925738
Assay: DAP-seq on PCR-amplified, unmethylated leaf genomic DNA
Peaks: 16560
Target rule: peak summit from 1,000 bp upstream to 200 bp downstream of the gene start

Genes with a peak near their start (6200):
AT4G32100, AT3G25410, AT4G16550, AT1G44835, FTRA2, AT5G24450, AT2G14285, AT2G30380, PP2-A3, ANL2, AT5G59770, AT3G19950, ECP63, XPO1A, AT5G48590, AT4G15460, AT1G66450, AT3G02510, ETO1, AT4G24340, AT3G42180, dNK, CYP71A20, AT5G45430, HAT1,
AT4G36600, AT1G65000, AT3G06990, CAM1, AT2G17305, AT2G45460, AT5G37900, CEL5, AT5G24870, AT5G52150, AT3G17550, AT3G60770, AT5G43000, ATG8F, CBL9, AT1G78210, UGT75B2, AT5G37070, AT5G66658, MIR159b, NUP155, UNE4, VIM4, AT1G60200, IPT5,
MLO1, UMAMIT29, AT3G27470, AT2G36026, AT2G01818, WES1, MYB15, TGA7, AT4G08550, WRKY18, AT5G23640, TRB1, AT1G59675, AT3G29033, CYP71B20, WRI1, ROT4, AT1G56145, AT2G22807, LYK3, AT5G64420, AT5G55860, AT5G53900, AT4G08345, AT3G23750,
AT3G50050, AT2G33390, AT2G05220, SVL2, AT1G76510, HB40, AT5G02480, AT4G28360, AT4G34950, AT1G69900, MIR172e, AT4G29650, CIPK5, AT4G23840, DES1, AT5G19240, AT2G04495, LOL1, AT1G57830, AT5G03110, AT1G77700, AT1G80325, SVL1, AT4G00070, AT5G52610,
TBL2, AT1G22060, AT3G62350, AT5G19090, SUC5, AT5G62280, AT5G26080, OCT6, SNF7.2, AT3G57200, AT4G37810, AT1G35320, AT4G21910, AT3G56520, AT2G20605, SKU5, WIP3, AT1G03220, AT4G36750, ATS2, AT3G49520, AT1G54280, NdhL, STY1, AT3G05950,
AT2G39520, CYP82C3, AT2G28410, MIR866, IQD11, AT2G28580, RHA2A, ROC5, AT5G39220, SAP130b, AT1G75090, NTL8, AT2G16900, SOS4, AT4G19930, AT5G43150, BME3, CDPK2, RWA2, AT1G67300, NdhS, AT3G21770, SDH2-3, AT2G27180, AT1G36150,
CYCB2;1, AT2G38000, AT5G42720, AT4G15390, AT3G13686, TRN2, AT3G27240, AT1G49290, SPR1, AT4G11870, FRA1, GATA27, SLP3, AT1G30845, ATSAC1, AT3G23450, AT5G48980, LRL1, RABG3c, CYP90D1, AT2G30820, AT5G01710, HTA6, RLP5, AT2G25690,
RALFL7, AT3G55020, AT1G19086, AT2G40995, ABCC11, AT2G36090, AT5G41170, AT1G26796, AT4G14746, PUB13, UBA2A, AT1G05870, AT5G45530, AT3G59765, AT5G59360, RLP9, AT4G36510, ACR1, AT1G61667, AT1G09490, AT5G55960, AT3G09060, c-NAD-MDH2, AT5G42840, YSL7,
AT5G42140, AT1G72010, AT1G74320, RANGAP2, AT1G35150, AT1G77940, MSP2, YAB5, AT2G17650, TXR1, AT1G30190, AT1G51290, AT4G04090, RD21A, AT4G12140, SCPL12, AT3G09320, RGF7, SDG21, GLX2-1, PYD4, AT1G33820, AT2G16530, AT4G14990, AT1G59725,
WOX7, AT2G34355, DEG2, AT5G06050, AT4G36580, TBL38, AT4G22440, AT1G66880, AT5G62330, AT3G04180, AT1G53710, AT4G10800, AT1G75730, AT4G39670, GSH1, AT5G25100, HB6, AT3G24450, AT1G49330, AT2G33175, AT1G75770, AT3G43410, AT5G05840, AT5G49200, AT5G30495,
ATCS, AT4G17140, AT4G23730, AT3G10200, CBL8, AT4G00872, COI1, AT1G77270, AT4G34800, AT4G35510, AT4G33070, AT5G61340, MAKR4, PIMT2, SCRL27, AAE12, SBT5.4, WCRKC1, AT1G09812, AT1G76670, MPK16, NAC038, PLDBETA2, NAC041, AT3G54780,
AT5G40720, HB-7, AT5G51930, CSLB01, AtCaN2, AT5G28610, GSTF10, APC11, AT1G54010, AT3G49130, AT3G20610, AT3G43402, AT3G25150, AT1G79100, AT1G72530, AT5G47510, SK12, AT3G54270, ATCTH, RLP31, AT5G11420, AT5G47160, CSN5B, AT1G77280, ATATH8,
AT3G05220, AT1G13720, EDA18, AT1G26798, GSL12, AT5G26720, AT2G28920, FUT10, AT2G34810, AT4G36590, AT1G80970, AT3G19410, AT5G40030, AT4G22580, AT2G32430, AT1G12030, AT1G18871, AT1G14460, YUC5, AT1G77770, AT5G20970, AT4G16807, AT3G60090, AT5G15910, IQD1,
EPF1, OPT8, TOM6, AT5G57670, PSB28, AT2G15730, PRMT4A, AT5G17110, PUR5, AT2G45540, SULTR3;4, PMEI1, ROPGEF5, NF-YA8, AT1G02960, AT4G19925, COBL5, AT4G14000, GGPS2, AT1G73325, AT3G25910, AT1G11592, EXT13, AT1G50140, AT1G08035,
XRI1, AT5G54410, AT1G13609, AT1G29640, AT5G03837, AT3G05300, AT4G17080, SNL3, AT1G34844, AT2G40570, AT5G46040, E12A11, AT4G15061, AT5G56850, AT1G04490, AT2G29360, CHX23, AT3G14280, AT4G37950, AT5G10020, RLP44, ARA-2, AT3G44240, HMA3, AT2G13422,
WEE1, AT5G02890, AT3G45840, AT1G35830, CYP710A3, AT1G49850, AT2G09388, AT1G02670, AT5G53620, AT1G58265, AT4G36032, AT4G19940, SOB3, TAA1, EMB3127, ADH1, AT1G54980, AT5G61190, NUDT18, NGA3, AT3G25210, AT5G25280, AT3G28260, AT1G51900, AT5G06490,
AT1G28135, AT1G02660, AT3G01010, AT3G21100, ATR2, MYB66, AT5G49960, AT1G06645, DD18, GTA2, AT3G16530, HON4, AT1G10900, MYB2, AT5G05120, SUS4, DREB1A, LAC7, AT2G21725, AT1G29320, AT4G25070, BBX12, AT4G21895, AT1G76830, HYL1,
AT5G13830, LARP1c, AT4G10450, AT5G41280, AT5G66230, AT3G16060, AG, AT3G23930, AT5G35530, AT2G22145, ALDH2B7, AT3G58165, AT1G43330, AT3G28243, AT3G59240, PAL4, MSH5, AT5G43450, ATSIK, AT3G51171, AT1G29290, ENT6, ICK6, AT2G05060, AT5G61997,
AT1G23150, LSH5, scpl38, AT5G11600, AT1G12500, AT1G28007, UNE12, AT1G19835, AT5G38500, AT2G42760, AT2G35070, AT3G43660, AT3G62940, AT1G65900, ABIL1, AT5G53790, AT1G33070, AT4G17590, AT1G73210, CHR5, AHP2, AT1G64380, AT1G22420, AT4G24110, AT3G15260,
AT2G22440, AT1G08910, PRF1, AT3G26511, AT1G51210, AT3G04850, BGLU3, AHP4, Fh5, TED3, AT1G80690, LCR8, AT1G43900, SCRL12, DGK6, AT2G19530, AT1G75900, AT5G37620, AT4G08485, AT3G11300, LAF1, AT5G39865, AT2G24330, AT3G25577, BSL3,
sks5, AT5G26960, AT1G58400, AT5G57625, AT5G41300, PDIL1-2, CYP708A3, AT3G47160, CYCP4;1, AT2G03390, ckl8, NDPK3, AT3G45900, VSR7, AT2G42485, AT5G43535, SKP2B, AT5G35510, RGE1, AT4G39745, AT1G32720, AT4G33640, EMB1674, AT5G44820, AT2G02910,
PR4, AT3G42860, AT1G61060, AT3G01260, AT1G15400, AT2G42080, STP2, AT1G28680, MPK9, PATL2, PUX4, AT5G48560, HAF2, AT2G30032, AT3G46270, AT4G26060, AT2G27240, AT1G57777, WRKY14, AT4G23432, AT5G46320, AT3G23770, PIRL8, DEL2, VTC5,
VHA-A2, RBOHB, VLN4, AT3G04732, PAF2, ABCG40, AT1G30820, AT1G73860, AT5G01860, SECE1, AT2G24530, AT1G51870, AT1G57620, AT2G40520, AT4G24480, GBF6, BBX14, AT1G27670, AT3G57460, AT5G48960, AT3G16680, AT3G45990, AT4G19160, SHH1, AT4G08240,
RGP2, AAP5, AT1G26190, AT2G39130, PFA-DSP5, XRCC4, AT5G43920, AT5G57035, PHE1, RGF1, AT3G24070, AT4G31630, AT2G43340, AT5G10420, AT3G15250, BRCC36A, AT1G57580, MAKR6, AT1G35400, AT4G20200, AT4G26380, AT5G36240, AT4G13710, AT5G04347, MAPKKK19,
AT4G38200, AT1G02290, HYD1, AT4G16460, AT1G52910, AT3G59290, AT4G29590, AT5G06980, TPK4, AT5G34828, SNL4, AT1G66045, POP2, PLP9, RAB7A, AT2G15770, IRX9, AT1G73570, AT3G09975, AT5G62460, AT4G16155, ATBCAT-5, PIN1, AT3G13594, CYCD6;1,
SUS6, PUM13, AT3G09950, AT5G03230, AT5G67620, ORC3, HB31, AT3G22150, AT5G18160, ABCC1, AT5G35970, RIC10, AT1G44960, AT3G51100, ATJ1, AT3G04150, SUT2, CLE4, AT3G02650, PAP19, ILL6, AT4G22470, AT1G57660, MEE23, GTE6,
AT5G24790, XTH20, AT2G11010, PXN, AT1G11630, AT1G32580, AT4G30490, VLN5, SPD1, ACR4, AT4G11910, FOLB1, AT4G37020, AT1G61100, AT4G32480, AT1G53010, AT5G44150, AT5G51520, GRF11, AT5G28824, AT1G14600, bZIP58, SULTR4;2, AT1G75760, AT2G26380,
AT1G63850, COPT2, AT1G78720, AT1G24388, AT5G02070, AT5G48515, AGL72, PA200, AT2G24960, MIR845b, MKK10, AT1G62975, PPa5, CYP96A4, HAT22, BGLU35, AT1G52320, AT3G20460, AT5G38750, AT2G04305, AT3G48950, AT5G53770, AT5G50900, UKL2, AT3G10760,
AT4G17670, ABCI15, AT4G29250, CYP79C2, PGR7, AT5G65925, AT1G65985, AT3G06200, YLS7, AT1G35461, AT4G32330, MIR857, AT2G23118, AT3G04840, CSLC04, ABCG32, AT2G31100, AT3G16895, AT2G44290, CYP78A8, CYP715A1, AT4G13200, AT3G11890, ARF16, AT5G46530,
AT5G07960, AT4G14280, AT2G39851, AT4G28290, LSU1, AT2G27650, AT5G28220, AT1G55690, TBL24, AT3G04480, AT5G11000, AT1G21990, MEA, AT4G32640, AT4G16650, AT3G44710, AT5G15270, AT1G64405, AT4G36640, AT1G05290, QUL2, AT1G70150, AT1G27250, AT5G37250, AT2G20050,
AT5G16040, AT3G60580, AT2G34890, MIR156a, AT1G61240, AT3G28680, BZIP9, GSTU5, LACS4, AT5G36260, AT1G53760, AT4G12950, KUP10, AT5G07800, AT3G45110, AT2G28080, INT1, AT2G15292, AT1G21550, AT1G56420, AT3G26340, AT5G64030, AT2G45820, AT4G22430, AT4G11213,
ANAC026, AtIPCS2, AT1G33440, YUC11, AT3G17400, CYP71B8, AT3G03030, RAD52-1, AT4G15270, AT4G02170, AT4G33800, RHS13, AT4G31895, AT5G25550, AT1G51160, AT5G63990, AT2G28460, CYP71B29, HTH, AT1G02965, AT5G17080, AT3G27390, AT5G37030, RALFL34, HB34,
AT4G10780, AT4G35987, AT3G28520, AT4G08630, NF-YA1, AT4G17280, AT3G60800, AT3G21690, PUM22, BAT5, MIR167d, IAA30, AT1G58310, ECR1, AT4G33120, AT5G01090, AT2G11200, AT1G58602, AT2G28570, ABCB22, AT3G24060, AT3G20900, AT2G32750, G18E, IAA15,
AT3G27140, AT4G13060, AT1G21010, AT3G12870, AT4G39900, AT2G01510, AT1G17630, AT5G47050, RKD4, HMGB2, AT5G66390, AT5G56390, AT4G10790, AT5G24320, AGL42, CRR28, AT4G31420, AT2G44940, BHLH101, AXL, AT5G01075, AT5G57830, AT4G16770, AT5G13720, AT5G18500,
AT2G17590, AT1G08315, AT2G15318, PNM1, EMB506, AT5G63710, AT4G12100, AT5G06480, AT5G19070, AGP22, PUP17, FU, SQP1, AT4G37235, AT5G38090, AGL23, AT1G78030, AT1G50220, SYTA, AT5G33390, AT1G73380, CYP76C5, AT1G47278, AT1G27030, GLE1,
GH9B5, AT4G37080, AT2G02960, UGT71D1, AT3G01740, ACT9, AT4G23670, AT4G10200, CSLD5, DML3, AT1G15060, VGDH1, GSH2, CSN6B, AT1G17030, AT2G43610, GATL10, ATTPS6, PGGT-I, AT2G45720, NEK6, AT5G05113, AT4G30662, PDIL1-6, CDKB1;2,
cPT9, AT3G11310, AT1G69550, AT2G25270, AT2G19160, AT2G04100, PAP29, RTFL6, AT5G23110, MAP3KA, AT3G49210, AT5G39230, TRN1, VIM1, DUF6, AT5G14980, AT4G29260, MAX2, AT3G48745, AT3G57160, AT2G14870, NF-YA4, ALDH10A8, AT3G49960, HA11,
HOL2, AT2G14692, AT5G42660, PIT1, AT5G38960, AT5G26290, SON1, AT3G16850, AT1G55660, VPS60.2, AT3G46890, TSL, UBP15, AT5G44990, BZIP60, AT5G47890, AT1G01500, AT5G40470, SMT3, AT5G17930, AT5G35100, AT1G01180, AT1G52190, AT2G44220, FT,
AT1G06050, RKD3, FH6, VPS11, GH9B8, TOC75-IV, MBF1B, PETC, SnRK1.3, TPX2, AT1G61740, LCR41, CYP705A12, AT1G50410, AT1G53035, AT3G10310, AT1G70570, IGMT1, SWP, AT4G11310, AT3G24850, LCR39, DOF4.7, AT1G75890, BSK2,
MTN1, UMAMIT34, DME, AT2G47320, AT4G22730, AT2G28725, TPR7, RHA2B, WRKY74, AT5G20050, PRL1, AT5G41614, AT5G09760, AT1G61330, AT5G65440, MIR168a, LRX2, AT2G43320, AT4G12005, NIT3, MLP165, AT5G35995, PAO5, NAC001, AT3G26130,
AT1G31240, ZIP6, AT1G75800, PAP9, AT4G38050, BXL1, SRT1, AT5G64880, CHR40, AT2G38510, AT3G53400, AT5G50830, AT4G10530, LOG9, AT1G34070, TUA1, CSDP1, AT3G17560, SK19, AT3G43610, AT1G06148, sks13, AT2G14846, AT2G25185, AT2G46640,
NAC1, LCR32, AR401, AT2G26230, XK-2, AT3G14205, AT1G51990, AT5G64600, AT4G02310, AT5G11560, WRKY53, AT1G56380, AT5G54620, AT3G44180, AT5G45350, AT5G42690, TRO, AT4G08949, FLA13, AT3G17250, AT1G48490, MUB1, CYP79A3P, AT1G80580, AT5G61835,
AT5G01290, SOT7, GLR2.6, AT1G56300, AT3G26910, UGT74E2, AT1G05540, MAP70-4, SOG1, CLE17, AT4G30060, AT4G03723, CAT1, Haspin, AT3G50040, AT5G65590, AT4G23490, AT2G25790, MURE, AT5G38212, AT1G55230, AT4G39820, AT4G28770, CLA1, ABCG9,
AT4G16165, AT4G11940, SDH8, AT1G71320, LCR13, AT5G66816, AT1G70080, AT1G06090, AT3G42140, AT1G31710, AT5G52130, RPSAb, PLDEPSILON, PP2A, AT5G53570, XIG, AT1G07870, AT5G52650, AT3G51390, AT4G15160, UPL4, MSI3, MPK19, AT5G36980, IRX14-L,
AT5G07675, AT4G08875, SDG11, DWA2, IQD16, AT1G02810, TBL12, SBP3, AT3G01015, EFS, AT1G14470, AT3G46370, GRP5, BNQ3, AT1G80520, AT5G55550, AT3G50337, AT4G29750, AT3G28530, AT2G38370, AT2G05632, AT2G21235, AT1G20360, AT5G18407, AT3G29410,
Cand3, AT1G29540, RR12, HAT9, M17, AT3G60420, AT5G18980, SULTR4;1, NIK2, AT2G21420, G18F, AT1G13610, SMO1-1, AT4G39860, AT3G25970, AT2G47880, AT1G13730, RPL12-A, AT1G02080, AT3G50780, AT3G24530, AT4G02540, RTFL14, ATGA2OX3, AT5G44710,
AT5G15320, AGL91, AT4G10220, DLAH, CRP4, PEX6, RIN4, LRX3, MYB5, AT5G40348, AT1G60240, AT5G57610, NHX3, OZF2, MLO14, AT2G30100, APS4, UMAMIT4, AT2G20210, HPL1, AT3G61500, ENP, HSFB3, AT4G12825, AT2G03821,
AT2G04380, AAE3, AKINBETA1, RLP42, AT4G00755, SPA2, AT5G18650, CXE16, AT4G15165, AT1G13930, AT1G34380, AT1G01400, AT2G40530, AT2G31050, AT1G60890, UPL5, AT1G26970, AT4G05018, AT3G04990, AT2G20080, AT1G15640, AT4G11100, SIGE, AT3G22104, PIP1B,
FRA8, AT5G35230, AT3G46680, TO1, AT1G31175, AT3G21300, AT4G04320, LPPepsilon2, AT1G47485, MAP18, AT3G51110, RABB1a, WHY3, AT3G58000, DFC, AT1G34770, AT1G10747, PRA7, AT4G02300, MAG1, SUVR4, AT1G27200, AT2G17830, Cand8, AT5G43460,
IPK2a, AT4G39830, AT3G24216, HSL1, AT1G33770, AT2G28660, AT4G19670, mtLPD1, BEH2, TBL19, AT1G66780, AT3G04485, CW14, GA3OX2, AT4G37030, AT2G32280, LBD13, AT5G52270, MENG, AT2G38250, AT2G16960, RALFL21, AT1G36310, AT5G02640, AT4G27840,
AAR3, RABH1c, AT5G55410, AT3G10820, AT5G08139, AT2G18810, NHD1, EML2, AT5G52730, AT1G34490, PHT3;2, AT5G50130, AT4G19730, TPS10, AT5G05910, AT1G03730, TMO6, AT2G26120, AT1G07705, AT3G48210, PKS1, AT5G64110, IPP1, AT4G16024, AUG6,
ZFP10, AT2G16290, AT3G27870, AT3G15530, AT2G04480, scpl36, AT2G39975, AT1G33840, AT1G67800, AT5G42330, AT4G11860, AT2G03310, CRCK3, AT4G26255, AT3G23200, LCR7, AT5G38620, PTR3, AT5G23550, LINC1, AT3G03370, ACS7, STI, DGL1, AT5G22791,
AT4G25030, AT5G66150, UGT73B2, AT1G50720, AT2G14520, BCAT3, UGT84B2, AT1G68080, SWEET2, CID3, AT3G44870, AT3G45275, AT1G27220, DABB1, DML1, AT4G11560, AT1G66852, AT1G43040, AT3G15480, AIR9, AT5G23920, NF-YB10, AT5G25970, AT4G14290, ZAT,
DBP1, AT1G21864, WRKY39, AT3G21360, CYP86A7, AT2G36792, AT5G55580, AT5G38490, PRR2, CRLK1, MYB72, AT3G10300, CSI1, SKOR, PAP11, LSP1, AT5G35526, AT5G49215, AT5G28823, EDS5, AT1G29160, A/N-InvD, PROPEP4, AT5G63350, AT1G26799,
AT4G23390, AT4G32610, ZFP6, ML2, AT5G64730, AT3G18450, ARI11, AT4G18670, PAD3, AT5G57300, AT2G03200, AT3G25940, AT3G05260, AT3G47910, AT1G75400, AT1G31450, AT3G28940, AT5G34869, AT5G26810, AT5G42350, AT5G12420, AT5G60548, CKL13, AT3G14960, emb1138,
iqd2, AT1G69420, AT3G07080, TFIIIA, AT4G32230, AT1G08032, AT4G14050, SC3, AT2G42885, AT3G50320, AT1G56050, RVE2, LPP4, AT1G24430, AT4G17486, AT1G16640, BETA-TIP, AT4G22610, AT5G13890, AT1G32930, AT1G16860, RSH3, AT5G28050, PIRL4, AT5G28040,
AT1G43580, AT2G26865, VPS24.1, AT3G56900, AT1G76620, AT1G78230, AT5G63070, AT3G13760, YLMG1-2, AT2G40580, AT5G45095, CHX9, AT2G36780, AT3G23170, AT2G47820, THE1, AT5G35180, TFL1, AT5G10960, AT5G40410, CLO4, ROPGEF4, AT4G13990, AT1G66720, SYNC1,
MYB116, CRK, BGLU21, AT4G08263, ARF13, AT5G11940, AT2G19120, RPA70C, AT1G66690, AGL93, AT1G14730, TRFL1, AT3G24615, PDIL1-3, AT3G04854, ATPMEPCRC, AT1G21925, VIT1, AT3G50570, AT5G33370, LHT1, AT1G69818, AT1G63840, AT5G62350, AT1G51250,
AT3G06000, AT1G51810, UGT72E3, AGD9, LCR38, AT5G49280, AT1G51830, BBX8, AT2G22880, AT3G13340, AT1G64300, AT4G37820, AT2G28540, AT4G34600, AT5G06800, AT5G63940, AT2G16660, AT5G63620, ILR1, AT3G16160, AT5G02430, AT3G52390, RMR1, XYP2, AT1G12850,
AT5G09755, AT2G26240, IAA11, AT1G30790, AT1G45545, AT3G04190, AT5G44680, UMAMIT19, WRKY24, AT4G37440, AT2G05830, AT1G08800, AT5G45670, WRKY61, AT1G02350, AT3G49050, AT5G64341, MPK3, AT1G24310, CVP2, MYB42, AT4G06639, BIP3, AT3G22180, AT5G17720,
AT1G64530, AT3G07660, MYB40, AT1G12570, AT1G21440, UBP3, SK1, OASA1, AUG3, B70, AT3G46840, AT2G16190, ABCB19, AT5G40150, AT3G58193, AT2G32550, AT4G27654, MAPKKK21, MIR393b, AT1G72590, AT1G32260, AT3G28270, FLA7, EMB3123, PDF2,
AT2G25370, ABI4, AT3G20300, RALFL24, GL2, AT1G30860, PPC1, AT3G13335, AT5G02550, AT5G01440, AT1G21520, AT5G09620, AT1G51200, ROC7, AT5G46160, AT4G00750, UGD1, PLPB, AT3G24180, PUM4, QRT3, LINC4, HFR1, AT5G43820, AT5G51380,
AT2G26690, AT5G53500, HGL1, AT4G02660, AT1G59833, ASP5, MCM5, SDG35, EXO, ALMT12, AT3G59470, AT5G05282, FUC95A, AT1G20250, HDG3, ARR11, AT2G31940, AT1G66245, AT1G36060, AT2G26810, AT3G44080, AT5G52480, DRP4C, AT1G25260, AT5G28500,
AT2G04400, HMGS, ABCB23, AT2G30090, UGT78D1, TOPP1, SSP4b, CYP86A2, AGL54, AT1G35710, AT5G20550, AT1G44191, MYB81, AT1G45207, ABF2, AT5G12350, AT5G41690, AT5G14700, AT3G48070, AT3G44326, AT5G24170, AT5G41720, AT4G17610, AT5G56530, AT5G13310,
ERD7, AT1G45010, MYB74, HR2, AT5G17540, RPP27, AT5G06350, AT3G21215, AT3G43220, WRKY28, NAPRT1, AT3G09830, RPL21C, ASHH3, MEE59, ARSK1, AT3G18350, ABCC14, AT5G35430, AT3G29010, AT3G28250, AT4G16560, OFP11, BRL3, IAA14,
CDC48, AT1G80510, AT5G51845, APG7, AT5G48060, AT4G39050, AT5G45360, LBD25, AT3G09020, AT5G09800, AT1G62240, RBP47C, BIN4, AT5G15060, AT5G45920, AT4G26180, AT1G68820, AT5G16220, AT4G12530, AT2G19240, AT5G47635, AT1G04171, AT4G08640, AT1G05970, AT1G14450,
mtLPD2, AT1G20690, AT5G18400, AT2G30300, GA20OX3, ETR2, AT5G19580, AT2G25780, AT2G28370, AT3G55735, GSTF6, AT3G21310, AT5G44390, AT1G20940, APRL6, AT5G40040, AT1G52420, AT1G47780, AT3G10815, AT4G10730, TIFY8, AT5G62760, AT3G15490, AT3G13650, AT5G38980,
GDI2, AGT, AT3G05935, AT4G22050, AT1G26290, AT3G53550, AT2G25920, DOF4.3, AT4G08874, AT2G22905, IMPA-5, AT3G50590, GLX2-4, AT3G30247, GBF1, AT1G14040, SIR, AT1G77960, AT1G67325, AT1G51090, AT3G28670, AT2G42460, MAPR2, AT4G18060, ABCA1,
AT5G18245, AT1G64840, AT1G61670, GAUT6, AT1G57600, AT5G55750, AT1G23037, AT2G26500, CNGC1, HR1, PUM7, AT5G43870, AT5G60805, TOP1ALPHA, AT4G25410, RABG3d, AT2G46493, AT2G19050, AT2G05310, AIM1, AT3G29300, FLA18, AT1G66220, AT1G68670, AT1G80450,
ACHT5, AT2G31440, AT3G29310, AT2G02690, AT1G65370, AT5G38370, AT1G70030, AT3G45500, AT3G59910, AT3G27910, AT4G28397, AT2G18010, AT3G61763, AT4G11230, AAH, OTP51, GSTU19, DDI1, HDG8, HVT1, DPBF2, AT2G04680, LETM2, AT1G16858, LCR50,
AT5G55855, AT4G01671, AT3G09140, AT1G14770, AT3G45243, AT2G31540, CID12, CSY3, AT3G30345, AT2G16200, AT1G14590, GER1, AT5G22780, AT1G15002, AT1G52695, PGM2, AT4G14272, AT5G42320, AT2G13150, nPAP, UMAMIT3, 4CL1, AT5G56670, HB21, AT1G60080,
AT4G15620, AT1G56418, AT3G21450, AT1G47765, AT1G54020, AT2G06090, AT4G38310, GI, EMB1025, EXPA2, AT5G37890, AT3G23633, AT1G76630, APS1, AT5G46100, ASN3, AT4G13230, AT3G06620, AT5G62360, MAPKKK6, MYB106, AT1G72080, LAS, AT3G52710, AT4G33700,
AT2G32030, EXO70E2, AT1G52325, AT5G15500, MYB87, AT3G44370, AT1G48280, AT2G01820, FAD6, AT4G05150, AT4G11770, EC1.1, AT1G30700, AT1G23040, DAR4, TIP1;3, ICS2, AT5G38380, AT4G22390, BSU1, PIE1, AT5G44578, AT4G13840, AT1G61640, AT5G41400,
AT2G13623, AT1G47271, AT5G16230, PDK, AT3G53470, UMAMIT6, AT1G79090, TOPP5, FAH1, AT1G33710, VAG2, CAT7, MIR846, PSAK, PAP26, AGP4, TPR12, AT1G02710, AT1G58220, GT2, PYL2, CNX7, bHLH093, PUB15, AT5G05060,
MAD2, RFNR2, AT5G11970, BETA-OHASE 1, AT3G22160, TBL25, AT4G19910, AT1G66420, AT3G30200, UPL7, CSLA11, AT2G01970, AT1G29120, AT5G27238, AT5G63740, TOR, ABCG34, AT5G36080, AT5G39430, E1 ALPHA, AT1G61230, AT1G05340, BGAL7, AT3G12510, AT1G11360,
AT2G24205, CER4, PERK13, AT4G37690, AT1G62310, AT1G15490, AT1G56220, HB-12, GB2, AT1G65110, ESB1, AT1G54445, AT5G44350, AT1G44810, ORP1D, GRIK2, AT5G58900, AT3G22270, MYB6, BMY2, MYB64, AT1G64355, AT3G24670, MIR773a, AT2G33640,
AT5G03500, XLG3, AT1G18130, PGR3, AT5G57070, SRF8, AT4G08540, AT3G01890, AT1G30470, PYD1, MIR396a, AtS40-3, AT1G48670, AT4G21902, CUL2, AT1G75740, AT3G45638, AGP41, AT3G04930, NRT2.4, AT3G59020, AT5G26770, AT5G29624, LOX2, AT1G15620,
LGT8, AT2G17600, NPY2, AT1G20320, AT2G47350, AT5G59410, PUP11, DJ1F, UMAMIT32, AT1G13195, TRXF1, AT5G16520, AT3G60670, AT1G03610, RPA70D, CTF2B, EDA1, LOG8, CHX2, AT1G34050, AT2G01540, AT2G23360, AT3G44020, PSBR, AT3G59130,
AT5G41490, AHL1, AT5G17830, AT5G60553, TBL9, CID13, AT1G74990, AT5G55780, AT1G23030, AT5G04970, AT5G03590, AT4G39720, AT3G28690, CYP77B1, AT3G49830, AT1G47730, ROPGEF11, CRK4, AT5G42500, GPDHp, CYP710A4, OMT1, PRMT6, AT4G24330, AT3G09960,
TET8, HSP101, NG1, ALDH2C4, AT2G02170, RSH2, AT5G41590, AT5G09490, AT1G67510, Hsp89.1, MYB36, AT5G23900, AT2G21570, AT1G61050, AT1G71850, AT5G45210, MORF3, AT5G59110, AT2G17705, AT3G53402, AT5G60680, GAS41, NLP7, AT1G29240, AT1G80540,
AT3G24420, AT4G24200, AT1G53290, AT1G49990, KCO1, AT4G16146, AT5G46810, BGLU43, AT5G02170, AT1G15772, MIPS1, OCT5, SPX4, AT2G20620, AT3G46901, AT5G39580, AT5G18065, AT5G60700, MIR164b, AT5G51890, AT4G28940, AT1G32710, GPT2, AT5G07400, AFP3,
AT1G80230, SCN1, AT1G57790, KAT5, LDL3, AST56, HAM2, FBD1, AT5G06700, DND1, AT1G30920, XCT, AT3G23180, AT1G64142, AT1G04445, MEE62, ARF19, AT2G38905, AT3G61610, AT5G05820, SAMC2, COBL7, SRO1, AT3G01690, AT5G24650,
FBW2, AT1G20880, AT4G17100, AT5G57123, AT4G10170, AT3G01930, APS2, AT4G24026, ROT3, HIT3, AT5G45780, AT3G27200, AT5G48110, MIR166d, GPT1, MC3, AGL78, AT2G28270, IRX1, GATA1, AT2G41475, RLP34, AT5G10050, AT1G04330, MIR405b,
AT1G34220, CRCK2, AT4G26390, AT1G22180, RRA2, AT1G31660, AT5G17850, AT3G07810, CHX27, AT1G22010, AT3G44700, UGT76C2, AGP2, SCRL14, AT3G13370, AT1G31920, DAU2, AT5G47550, EIF4E, bZIP43, AT1G26370, AT5G48660, HPR3, AT4G25770, XTH2,
JAZ8, FKGP, AT4G15730, AT2G33255, AT1G33420, SULTR2;1, PLC9, AT1G11670, AT1G02870, PP2A-1, BARS1, AGL17, AT3G53950, AT2G24693, AT2G12400, AT1G73130, AT4G27740, AT3G26800, AT3G11350, AT4G21926, PERK8, MSL6, AT1G54450, AT3G05932, BG5,
ACD11, AT4G22420, EBS, TOC64-V, AT3G12930, AT5G38270, KNAT3, AT3G26000, AT3G11860, ORP1C, AT4G17440, FMO GS-OX4, AT4G28775, AT4G29890, AT1G69252, AT1G47470, AT3G51440, AT5G37710, AT4G10230, AT2G36500, AT5G44250, AT2G35170, VIM3, CAT6, SCRL19,
SEH, AT1G52900, AGP21, LCR30, DUF9, AT3G16900, AT1G28310, AT2G36110, AT1G52155, AT4G05030, AT5G09940, LSH7, ACR3, AtCDC48C, FRO1, AT1G21950, AT5G53410, PSBY, AT5G56040, AT1G17345, AT3G17140, AT1G27070, FTM1, ACS10, AT5G64816,
AT1G05280, AT3G49305, ZYP1b, PIP5K9, ARAB-1, DOG1, AGL49, AT1G62790, AT4G10320, AT1G28306, AT5G04440, AT3G01324, AT1G45150, AT2G04070, ATCRT1, AT1G11100, AXR3, OFP12, AT1G20300, AT1G59835, AT1G16630, AT3G21620, HTA12, AT1G76010, EXL4,
AT5G16340, AT5G54520, AT1G34440, AT1G53050, AT1G33020, AT3G61770, AT4G28000, AT1G71110, FMO GS-OX1, AT1G29470, AT4G15563, GLR2.9, TRM19, AT5G42850, HEMA1, AT5G57730, AT4G15080, AT2G22070, XCP2, GPAT3, AT1G79060, AT1G49560, AT1G31050, AT2G43240, AT2G27229,
AT5G26740, AT2G10440, MIR414, AT1G19230, AT4G10470, AT5G43455, AT2G18196, LysoPL2, AT2G30220, AT5G06280, AT2G04280, AT2G25735, AT5G16300, EML1, GIF2, CLE8, RRC1, AT2G04920, IRX9-L, GDH1, LBD9, AT5G04500, KRP6, ALF5, AT5G03580,
QRT1, TDR1, AT1G78476, CYP707A3, AT5G16070, AT1G68160, SCRL6, AT5G02570, GID1A, AT5G62620, AT5G10370, AT3G45080, LBD10, ECT5, GTC2, AT5G24230, AT5G65609, ESR1, ASHH1, AT3G44140, UMAMIT25, INT4, AT4G15242, MDHAR, AT4G02005,
LEA18, AT3G03770, ABCA5, AT3G11800, AT4G17150, BRU6, AT3G52860, MYB21, ZFHD1, DEG14, AT1G78150, AT4G04985, AT3G22710, EIF3A, AT2G26355, RAN1, AT5G06020, AT3G16210, CSLA02, AT1G30200, AT2G16505, LCR, AMT1;2, PAP1, AT5G47070,
AT3G07425, TPS5, UPB1, AT2G26692, AT2G43850, AT1G01310, AT3G57420, AT2G18980, AT3G15470, AT1G14430, AT5G25860, AT1G44020, GR1, AT2G47050, NAC044, AT3G24250, AT1G35220, AT5G43410, AT1G76110, RMA1, PSKR2, THY-2, DER1, AT3G16851, AT5G62627,
ATSERAT3;1, AT5G19050, AT3G62220, AT1G10390, CYP71B9, ARL1, AT2G21990, AT3G54310, AT3G20362, AT5G51250, AT5G43620, EIR1, IQD29, AT5G20810, ADT4, RABA5E, AT2G17150, CYCD2;1, AT5G15740, CSLB02, ABA4, RLP46, AT3G18060, CDC20.3, ELI3-2,
AT4G05553, ARGAH2, FIP37, AT3G30460, EDA16, AT3G42970, AT2G36280, AT3G05170, BGAL12, AT4G00893, PAH2, AT2G28040, PKR2, AT2G19572, SKS6, ABCB7, AT4G25180, AT5G26970, AT4G15970, AT4G34560, SBE2.1, AT3G29636, AT1G19540, AT5G07580, AT1G23950,
AT4G10695, AT4G30910, AT3G58630, CESA9, AT5G52815, AT3G59670, AT1G74870, AT3G03776, AT1G76460, MAPKKK16, AT1G73120, OCT4, AT5G24830, B73, AT1G07050, AT4G10480, AT3G05470, MMT, AT2G19220, AT1G48195, AT1G51120, HA1, AT4G02690, VCL1, AT5G53830,
AT2G47500, AT5G28262, AT4G08910, RIK, TBL15, AT3G50580, AT5G49250, AT4G17765, AT3G57210, AT1G57550, AT2G27700, HPT1, LBD14, AT3G45800, AT3G59730, EC1.4, AT4G01650, AT4G27930, AT2G47550, AT3G12830, AT5G48605, ARF1, sks7, AT5G45240, TPS8,
AT3G29791, AT4G02750, AT4G12830, LSH4, TRM20, CYP97B3, AT2G26920, AT5G45580, AT5G50350, AT3G51200, SCAMP3, AT1G27008, EIF3B-2, AT4G15040, AT4G02550, CYCD3;2, AT4G13370, PAPS3, AT5G27140, ERF11, AT4G18930, AT2G26030, FUT9, GH9C2, MAN7,
AT5G54150, AT5G35732, AT2G13363, AT3G19300, AT3G27831, AT4G23970, SCA3, AT5G35200, BCA6, PFN2, P5CS2, COV1, AT5G14140, AT4G10190, CYCA1;1, RWA4, AT2G29452, AT2G27950, AT4G31408, UCP3, ZF14, AT5G48270, CYP71A25, AT4G29440, AT1G15015,
AT3G27570, AT3G25680, AT1G43666, APRL4, AT2G31490, AT2G41830, AT5G63260, AT5G51105, MYC2, AT1G23220, AT5G37790, AT4G14920, AT5G36000, AT3G28410, PUX2, AT1G12190, LRE, mMDH2, AT1G35630, AT5G28288, AT3G58670, AT4G36970, AT4G00880, AT5G65660, AT5G58510,
AT2G03640, AT4G36770, AT1G68770, AT4G39840, HAI1, AT1G28240, AT1G72410, MYB56, AT5G50230, AT5G12070, HDG10, AT1G29870, AT1G68710, AT1G26680, SDRB, AT1G01320, MIRO3, SWEETIE, AT5G28660, AT1G64235, AT5G65575, AT4G26940, AT1G18290, RALFL14, AT4G12820,
MAKR1, AT1G28180, AT5G67390, MSL10, RTV1, AT3G29760, ATBETAFRUCT4, AT3G48450, AT4G39195, AL7, CAF1, AT5G03510, AT5G11660, AT4G21630, ARI15, NPC1, AT1G52370, NAM, AT5G26890, MYB76, NS1, AT3G24068, AT5G39890, AT5G27330, AT2G17000,
AT5G64343, AT1G77810, ASP4, AT2G04395, AT5G46900, URO, AT5G24890, AT4G11020, NRP2, AT4G11930, ALMT9, AT4G23590, CPR1, AT5G52901, AT4G00955, TRP1, AT1G36350, AT-HSFB2B, IQD5, AT3G17150, AT5G37520, AT2G25625, AT4G23740, AT1G29020, YSL5,
SMAP1, AT3G29800, AT2G36325, RR1, AT4G10520, HL, ATSYP24, AT1G22100, HTA13, MC6, SS2, RGP1, GRF8, MEB2, AT4G00305, AT3G46400, AT2G36571, VAMP728, PAR2, AT4G36550, TRZ4, AT4G17612, AT4G23860, AT5G17010, AT3G45673,
ACBP5, CRY1, NIG, AT2G17050, AT3G07270, NRT2.2, AFB2, AT3G27800, BLH2, AT2G26970, AT1G05270, AT5G28060, IAA7, AT2G30615, AT1G29530, AT3G43590, AT5G63280, AT2G05120, AT1G61750, AT2G27360, LHCB3, AMR1, AT1G59690, GRP-3, NQR,
AT5G67460, AT2G04520, AT2G18840, CAT2, AT3G59870, AREB3, AT4G32290, CMPG2, DPB2, AT3G06330, AT2G15740, WRKY40, BAS1, AT1G08580, AT5G44375, MUB6, VIIIA, GLR2.5, ALDH10A9, AT1G24000, AT2G22790, CYP71B11, AT2G44030, AT2G40800, AT2G28450,
ABCG25, AT4G03728, AT5G38080, AT1G68500, LBD27, ATMDAR2, AT5G25310, AT5G10150, NET4A, CDG1, AT3G03680, AT4G13030, AT5G18404, AT3G10195, VGDH2, CKS, AT2G33630, AT3G47965, AT5G18403, AT3G26920, AT2G43960, TAF4B, AT2G40240, IQD31, AT1G72210,
RIN13, ATDOF4.2, AT5G54480, AT4G27480, AT1G55220, AT5G07170, CYP724A1, CESA6, LSMT-L, AT5G65240, AT3G46990, AT3G26950, AT2G14810, AT3G26747, AFP2, AT4G11000, CYP71B2, NPC3, AT5G50450, scpl21, AT3G61420, AT5G03220, KMS1, AT2G27520, DPMS2,
AT4G13050, AT1G76980, AT1G21090, AT4G16240, AT1G65907, RD21B, DREB2B, MYB115, AT5G25050, AT5G63250, SK16, AT5G46010, AT4G15960, TTN7, AT4G18260, KT1, MTO3, CML38, TTL1, AT5G54220, TGA4, SRF7, AT4G32295, AT2G35140, LEC2,
AT3G43580, AT1G29760, ARF9, SGF29a, CYP706A7, DRT100, MIR835, FUT12, AT1G76250, DEG12, SIS3, AT1G48660, AT4G29310, AT4G22160, AT5G24050, ABIL4, EMB1075, AT2G22940, AT1G74350, AT2G44600, AT3G29180, TPS4, NAC042, AT5G65533, AT2G34820,
AT4G18540, emb1507, CYCB1;4, AT4G33040, AT2G38830, AT1G77790, AT5G27870, AT5G54560, AT1G19340, LHCB4.1, XERICO, PP2CA, PK3, AT5G13825, AT3G49610, AT4G04580, AT2G29040, AT3G29305, AT2G15025, GAE1, AT3G48490, AT3G15960, PBCP, AT1G68400, NTF2B,
ABCB29, AT3G24255, DOF2, AT2G15555, AT3G51057, AT2G28490, TPPB, AT3G48760, AT3G47920, AT3G55430, PPI2, UGT71C5, HEXO2, AT5G53100, PAP20, SNRK2.5, PLA2A, AT1G12100, AT2G31480, AT4G28780, HINT3, AT2G30190, AT1G64385, AT1G24250, AT3G14260,
AT3G49744, AT5G27495, EC1.5, RTL1, AT2G20280, AT2G43890, ATML1, tny, AT4G29950, SHP2, AT3G59660, AT1G02990, AT5G53780, AT3G15720, AT5G44260, MC5, AT2G47280, AT4G13550, LCR47, EGL3, AT1G19025, AT3G29720, LP1, AMT1;3, EDR2,
AT2G16385, AT5G53010, AT4G03740, FBL17, INO, AT1G67530, GA2OX7, AT2G38480, AT5G26360, RCAR1, BTR1L, GSL03, ABCG20, AT3G24460, EC1.3, RKD1, AT5G01365, RSL2, AT1G32030, AT1G08210, AT1G77650, AT3G54570, EMB2745, AT3G13560, AT5G65370,
SUV2, MMZ1, AT1G75810, AT4G37225, AT4G04880, SAR2, FRI, AT1G04000, AT5G27220, AT1G57700, CYP82C2, AT4G04745, AT1G31440, BRI1, CRF2, AT2G39040, MIR167a, TNO1, ABCA7, AT3G05727, AT4G35850, PS1, AT2G46550, AT5G37740, PUM17,
UGT84A4, AT5G55040, SIP1, AT3G28321, SDHAF2, AT3G07670, AT5G10770, AT1G21920, AAPT2, AT4G30230, AT3G11380, FBR12, AT5G41290, AT5G07420, AT1G49050, RLP53, AT3G15070, AT4G18650, AT3G29680, AT1G08180, AT5G65880, AT3G47580, AT1G10020, AT4G18425, GH9B17,
GSTU16, ATM2, AT3G14220, AT5G55507, SUB, AT4G11290, AT4G19180, ATCSA-1, AT4G25433, STP11, AGL21, AT3G56880, PDX2, AT5G54630, AT4G23110, AT1G53950, AT5G47620, AT2G44210, UBC3, ATAF2, AT1G09580, AT1G73950, TAR1, TRM10, AT2G28315,
AT1G09500, AT4G32390, AT2G36410, IDL5, AT5G06970, AT5G07152, AT5G40050, LCR28, ESE3, AT1G64290, AT5G39200, RKP, BPC7, GulLO2, HA3, ECA2, AT2G14835, PEN3, AT1G09390, GLR2.4, ATMAP4K ALPHA1, AT5G65470, AT5G05050, AT1G76920, AT1G13190,
AT2G44250, MYB67, COPT6, AT1G25240, AT1G36390, CSLC6, MYB3, PME3, HB32, RGLG2, AT1G21420, AT4G19450, SUN1, AT5G43930, LIL3:1, AT5G19900, HTA7, MIR165b, AT5G22050, AT3G47490, AT1G75590, AT1G71140, GASA2, AT2G46040, CIPK23,
AT1G79390, DA1, AT5G04170, TK1a, AT1G67130, AT1G67270, MED32, AT5G12220, AT1G11120, AT1G36380, NRPE7, AT3G04750, LEJ2, AT3G28640, AT5G42420, AT1G64470, PRSL1, VSR4, AT1G22067, AT3G24640, CYP71A13, CPD, PIP2B, AT1G62420, AT2G23780,
AT4G18870, AT4G10860, SHA, ACC2, AT4G19010, ERL1, ICE1, FER4, AT3G47980, STY46, AT3G06660, RABG3E, AT3G11880, FAO3, ATS1, AT3G27150, SQD2, AT59, GDU2, DOF4.5, AT4G40050, AT1G56630, AST91, PLL1, AT4G01920,
AT1G71691, AT2G40095, LARP1b, AT4G22870, AT4G10150, AT3G59480, AT1G22490, AT2G32240, CLL1, AT1G65870, AT1G22410, AT4G38870, BOP1, AT1G67060, AT3G20800, AT3G56610, AT5G37870, FLA5, MYB65, FAF1, AT3G60238, AT5G07950, AT1G01540, SMB, MBD13,
AT2G27770, AT3G30320, TIM9, MYB113, AT4G21700, MUR1, CID7, EB1B, AT1G36050, AT5G02590, BGLU45, AT2G25482, AT1G42980, UGT73B5, AT1G32020, AT1G02030, AT1G19394, AT4G19410, ZIF1, AT2G43018, AT2G22155, AT5G35960, AT1G79160, AT2G25800, AT3G27420,
AT3G61723, AT3G27350, AT2G02730, AT1G03700, AT5G38940, AT1G17410, AT1G79970, CCR2, AT5G17180, ATOZI1, CPK6, AT5G49600, SAY1, AT1G71810, MYB70, AT1G23149, AT5G15510, AT1G67780, ADS1, PIP1;5, AT4G10970, IIL1, NRPB6B, AGG3, AT2G01460
